MPO Gene-Phenotype Associations
Organism: Mus musculus (genes given as human orthologs)
Source: Harmonizome
observed phenotypes of transgenic mice collected from mouse phenotyping studies

FOXC1, FOXC2, LGR4, LMX1B (iris stroma hypoplasia; underdevelopment or reduced size of the iris stroma, usually due to a reduced number of cells (Mammalian Phenotype Ontology, MP_0006230))
FOXC1, PDGFRA, TFAP2A (absent sternum; missing long flat bone of the chest; articulates with clavicle and first seven rib pairs (Mammalian Phenotype Ontology, MP_0000158))
PSEN1, RIPPLY2, UNCX (absent vertebral pedicles; loss of the two short, thick processes, which project backward, one on either side, from the upper part of the body to the laminae (Mammalian Phenotype Ontology, MP_0000140))
DBX1, KDM6B, NDN, NDUFS4, ROBO3, SLC17A6 (abnormal pre-botzinger complex physiology; any functional anomaly of the group of interneurons within the medulla oblongata's ventral respiratory group that are important for the generation of ventilatory (inspiratory) rhythmogenesis (Mammalian Phenotype Ontology, MP_0010746))
SMAD2 (absent ectoderm; absence of the outer of the three primary germ layers of the embryo (the others being mesoderm and endoderm) that originates in the epiblast and is formed during gastrulation (Mammalian Phenotype Ontology, MP_0013216))
ACVR1, BMPR1A, BPTF, ECSIT, PRKCI, RAC1 (thick embryonic epiblast; increased thickness of the transient structure derived from the inner cell mass which lies above the hypoblast; the epiblast tissue gives rise to the three primary germ layers (ectoderm, definitive endoderm, and mesoderm) and to the extraembryonic mesoderm of the visceral yolk sac, the allantois, and the amnion (Mammalian Phenotype Ontology, MP_0011190))
KL (increased b wave latency; increase in the time from onset of stimulus to beginning of the b wave (Mammalian Phenotype Ontology, MP_0012153))
GLI2, IFT172 (esophagus hypoplasia; underdevelopment or decreased size of the esophagus, usually due a reduced number of cells (Mammalian Phenotype Ontology, MP_0010881))
PRSS56 (posterior microphthalmia; reduced average size of the back of the eye (Mammalian Phenotype Ontology, MP_0010081))
CD109, SGPP1, SHARPIN (thick epidermis stratum basale; increased thickness of the deepest layer of the epidermis, which is composed of dividing stem cells and anchoring cells (Mammalian Phenotype Ontology, MP_0009715))
COL4A2, FOXE3, PAX6, PXDN (corneal-lenticular stalk; persistent central adhesion between the lens and the cornea (Mammalian Phenotype Ontology, MP_0010713))
FGF10, FGFR2 (cecal atresia; congenital blockage or absence of the lumen of the cecum (Mammalian Phenotype Ontology, MP_0009510))
ANO6, NACA, VDR (abnormal osteoid volume; any anomaly in the amount of space occupied by newly formed organic bone matrix secreted by osteoblasts (Mammalian Phenotype Ontology, MP_0010925))
ATP7B (increased brain copper level; a greater accumulation of copper in the brain tissue compared to controls (Mammalian Phenotype Ontology, MP_0011214))
DISP1, HHEX, PCSK6, PGAP1, SMO, TWSG1 (fused first pharyngeal arch; the first arch fails to fully divide along the midline (Mammalian Phenotype Ontology, MP_0010335))
AR, LHCGR (increased urine major urinary protein level; increased amount in the urine of a family of alpha2-microglobulin-related liver secretory proteins that comprise a major protein component of mouse urine (Mammalian Phenotype Ontology, MP_0011533))
EGFR, FOXN1, TGM3, TMEM79 (abnormal hair cortex keratinization; any defect in the formation of the fibrous elements found in the hair cortex comprising acidic (Type I ) and basic (Type II) proteins that give hair such aspects as resilience, and elasticity (Mammalian Phenotype Ontology, MP_0009801))
CSHL1, INSM1, LHX3, POU1F1, PROP1 (absent somatotrophs; absence of an acidophilic cell of the anterior pituitary that produces growth hormone, somatotropin (Mammalian Phenotype Ontology, MP_0008330))
NDP, SLC12A6, SLC26A4 (type i spiral ligament fibrocyte degeneration; degeneration or loss of type I spiral ligament fibrocytes which occupy the region beneath the stria vascularis (Mammalian Phenotype Ontology, MP_0004487))
KCNMA1, TMC1 (deiters cell degeneration; degeneration or loss of the supporting cells of the spiral organ which are attached to the basement membrane and receive the hair cells between their free extremities (Mammalian Phenotype Ontology, MP_0004628))
ABCA12, CYP7A1, IGF1R (thin epidermis stratum spinosum; reduced thickness of the stratum spinosum; the polyhedral cell layer (Mammalian Phenotype Ontology, MP_0001238))
EN1, FGF8, LRP6, TFAP2D (absent inferior colliculus; absence of the paired inferior eminence of the mesencephalic tectum (Mammalian Phenotype Ontology, MP_0009039))
BMP8A, MFGE8 (epididymis epithelium degeneration; pathological deterioration of the layer of secretory cells which lines the epididymis (Mammalian Phenotype Ontology, MP_0004934))
SYNGAP1, ZDHHC17 (increased horizontal stereotypic behavior; increase in the frequency of repetitive rearings (greater than one per second) (Mammalian Phenotype Ontology, MP_0009848))
AMBP, BMPR1B, PTGER2, PTX3, TNFAIP6 (absent cumulus expansion; complete inability of the cumulus cells to secrete an extensive extracellular matrix required for successful fertilization (Mammalian Phenotype Ontology, MP_0009374))
FOXC1, OTX1, SLC4A11 (increased cornea thickness; increased width of the cornea in the center plane (Mammalian Phenotype Ontology, MP_0011962))
ACVRL1 (dilated pharyngeal arch arteries; stretched or widened aperture of the luminal space of the vessels formed within the six (five in mammals) pairs of branchial arches in embryogenesis; in the adult, some of these vessels give rise to the great vessels (Mammalian Phenotype Ontology, MP_0012494))
ADCY1, SERPINE2, TTPA (abnormal somatosensory cortex physiology; any functional anomaly of the area of the parietal lobe that lies posterior to the central sulcus and is concerned with receiving and processing general sensations from the body surface (Mammalian Phenotype Ontology, MP_0001908))
CDKN1C (absent jejunum; missing portion of the small intestine that extends from the duodenum to the ileum (Mammalian Phenotype Ontology, MP_0000498))
IMPA1, ZDHHC17 (increased vertical stereotypic behavior; increase in the frequency of vertical crossings (greater than one per second) (Mammalian Phenotype Ontology, MP_0009849))
